Organism: Homo sapiens
Source: Human Protein Atlas

Genes (202):
AARS2, ACAD9, AGK, AIFM1, ATP5F1A, ATP5F1D, ATP5F1E, ATP5MK, ATP5PO, ATPAF2, BCS1L, BOLA3, C1QBP, C2orf69, CARS2, COA3, COA5, COA6, COA8, COQ2, COQ4, COQ5, COQ6, COQ7, COQ8A,
COQ9, COX10, COX11, COX14, COX15, COX16, COX20, COX4I1, COX5A, COX6A2, COX6B1, COX8A, COXFA4, CRLS1, CYC1, DGUOK, DNA2, DNAJC30, EARS2, ELAC2, FARS2, FASTKD2, FBXL4, FDX2, FLAD1,
FOXRED1, GATB, GATC, GFER, GFM1, GFM2, GTPBP3, IBA57, ISCA2, LIG3, LRPPRC, LYRM4, LYRM7, MARS2, MGME1, MICOS13, MIEF2, MIPEP, MPV17, MRM2, MRPL12, MRPL3, MRPL39, MRPL44, MRPS14,
MRPS16, MRPS2, MRPS22, MRPS23, MRPS25, MRPS28, MRPS34, MRPS7, MT-ATP6, MT-ATP8, MT-CO1, MT-CO2, MT-CO3, MT-CYB, MT-ND1, MT-ND2, MT-ND3, MT-ND4, MT-ND4L, MT-ND5, MT-ND6, MTFMT, MTO1, MTRFR, NARS2,
NDUFA1, NDUFA10, NDUFA11, NDUFA12, NDUFA13, NDUFA2, NDUFA6, NDUFA8, NDUFA9, NDUFAF1, NDUFAF2, NDUFAF3, NDUFAF4, NDUFAF5, NDUFAF6, NDUFAF8, NDUFB10, NDUFB11, NDUFB3, NDUFB7, NDUFB8, NDUFB9, NDUFC2, NDUFS1, NDUFS2,
NDUFS3, NDUFS4, NDUFS6, NDUFS7, NDUFS8, NDUFV1, NDUFV2, NFS1, NFU1, NSUN3, NUBPL, OPA1, PDHA1, PDSS1, PDSS2, PET100, PET117, PINK1, PNPLA4, PNPT1, POLG, POLG2, POLRMT, PRICKLE3, PRORP,
PTCD3, PUS1, QRSL1, RMND1, RNASEH1, RRM1, RRM2B, SCO1, SCO2, SDHA, SDHAF1, SDHB, SDHD, SFXN4, SLC25A10, SLC25A21, SLC25A26, SLC25A3, SLC25A4, SUCLA2, SUCLG1, SURF1, TACO1, TAMM41, TARS2,
TEFM, TFAM, TIMM22, TIMMDC1, TK2, TMEM126B, TMEM70, TOP3A, TRIT1, TRMT10C, TRMT5, TSFM, TTC19, TUFM, TWNK, TXN2, TYMP, UQCC2, UQCC3, UQCRB, UQCRC2, UQCRFS1, UQCRH, UQCRQ, VARS2,
WARS2, YARS2

Gene class: Primary mitochondrial disease
